Organism: Homo sapiens
Source: Harmonizome dataset GO Biological Process Annotations 2015
Set type: biological process

Genes (12):
- TGFB1 (transforming growth factor beta 1)
- PPP1R9B (protein phosphatase 1 regulatory subunit 9B)
- UBE2C (ubiquitin conjugating enzyme E2 C)
- RGCC (regulator of cell cycle)
- MAD2L1BP (MAD2L1 binding protein)
- KNTC1 (kinetochore associated 1)
- NEUROG1 (neurogenin 1)
- SIRT2 (sirtuin 2)
- CDC23 (cell division cycle 23)
- ZW10 (zw10 kinetochore protein)
- NPM2 (nucleophosmin/nucleoplasmin 2)
- ANLN (anillin, actin binding protein)

Gene set: regulation of exit from mitosis
Any process involved in the progression from anaphase/telophase to G1 that is associated with a conversion from high to low mitotic CDK activity. (Gene Ontology, GO_0007096)
Link: http://amigo.geneontology.org/amigo/term/GO:0007096
